ZNF793 (zinc finger protein 793)
Homo sapiens, ChEA3 tissue library, urinary

Content: genes co-expressed with the factor in samples of this tissue

Co-expressed genes (300):
ZBTB8B, FAM221A, ZNF674, OPRD1, ZNF556, AP4S1, MTO1, SAG, FAM227A, C5AR2, RAD51D, PAAF1, ZNF70, ZNF829, ZNF891, ADGRD2, CRX, ZNF382, C2orf81, HINFP, TLCD2, TAF8, BEND2, WDR31, RP11-286N22.8,
CFAP97D1, TSLIG3C, SCAI, RPS6KA5, MORN3, RP11-586D19.1, DNAAF1, ZNF843, SVOP, PCDHA9, HAMP, OR7D2, ZNF383, CTD-2521M24.4, FRRS1L, RBM22P2, GPR82, ZBTB25, P2RX5-TAX1BP3, CASP16P, SPN, BCAS4, LRRD1, LRTOMT, XPNPEP3,
TMEM239, SLC19A4P, RP11-270M14.1, CEP43, CA6, TCF23, PTGES3L, NLRP12, IZUMO2, CTRC, SLC26A8, ZBTB8A, RP11-307A17.2, GRM6, AGO3, TCEANC2, KIR3DX1, GOSR1, DNAL1, EFCAB11, CHST12, MTND2P12, ZNF568, DRAXIN, ZNF774,
SLC25A16, RP11-77H9.1, MPLKIP, RP11-111M22.2, TERB1, DAND5, CA5A, ZNF347, CEACAM8, ASB18, NKAP, ZNF26, MPV17L, CIBAR1P2, ZNF273, RP11-570L14.1, IL12RB1, CSF2RA, METTL21A, OR51E2, SPP2, ZNF431, ZNF8, GFI1B, STKLD1,
KCNA7, C1orf167, DHODH, ZNF713, ZNF169, CTB-134H23.3, RPS6P20, CCDC38, TMEM266, AC105339.1, CNKSR3, FBXO48, MAPKAPK5, USP8, GTF2IP11, AACS, TBC1D27P, GABPB2, RP11-44F14.1, AC111200.2, MRPS17P1, STRC, DZANK1, MS4A10, HNRNPA1P54,
HEMK1, A1BG, SLC13A5, GTF2IRD2, RP11-266L9.1, CFAP107, USHBP1, KLHL33, NPFFR1, TRAPPC2, FCAR, ZNF716, BNIP3P28, SSTR2, ZNF557, BRDT, HOATZ, ZBTB3, IARS2P1, SCAND2P, GPR12, SLC60A2, HMGB1P8, ZNF483, RP11-809N15.3,
ABHD1, ORC4, MYCBPAP, GFOD2, ZNF490, TRPC5, ZKSCAN3, PRAM1, RP4-701O16.5, BLOC1S6, C3orf62, MOGAT3, AC016712.1, SLC24A4, DNAJC5B, DNAAF6, ZNF765, MPIG6B, RP11-1016B18.1, SV2C, PIGL, PXMP4, RILPL1, AP006285.1, AP006285.2,
PMCHL1, SLC35E3, ZNF726, AL354828.1, ZNF445, PRR27, RILPL2, CHST6, CCDC27, PRR23C, FCRL2, ARL11, CDHR4, ZNF844, DRC8, ZNF506, SLC25A45, SLC36A3, RNFT2, NANOGP1, PCBD2, ZNF766, RASGRP3, PRSS40A, TCEANC,
PCSK7, PSPN, TMEM236, SLC27A5, CYP1A2, ATP1B4, ATP6V0A2, NOS2P3, TMEM68, TMEM192, AMD1P4, CYP2B7P, CTCFL, AP1M1, SLC5A5, TRIM73, IL40, ZDHHC24, EIF3EP2, ZNF835, NEK5, CD300LG, RNF115, TMEM67, CTD-3105H18.14,
ATCAY, LINC02210, MTND1P10, BCL2L14, TRIM72, KCTD19, STMND1, ST3GAL2, CTD-3006G17.2, CCL16, WFDC8, RP13-130D24.1, ELOCP33, FLJ42102, SPATA31C1, TRUB2, OTUD6A, MTND4P30, NIBAN3, LRIG2, RP3-499B10.3, MTPAP, ZC3H12D, ABCB9, ZNF665,
PLEKHD1, RSPH3, RP11-483G21.3, KRT42P, DAPK2, LY9, UQCRHL, CIMIP5, SH2D3A, IRGQ, PRLHR, AGBL2, FBXL18, SPIRE2, RP1-34L19.1, SAR1B, NSRP1, PABIR3, WDR97, PNLIPRP1, XAGE5, MRNIP, YWHAQP5, ZNF397, ZNF549,
AL360294.1, SPRYD4, CACNG8, RP5-961K14.2, METTL2B, CTC-539A10.7, CNBD2, GMEB1, COX18, INPP5B, FAAP24, RBM28, RP11-229P13.2, RP11-339B9.1, FBXL20, TSPAN31, L2HGDH, YIPF4, VPS53, GPALPP1, P2RX4, AKR1D1, GNRHR2, CIROZ, FAM9C
